# Benzocaine Action Pathway

Organism: Mus musculus
Source: SMPDB, Enrichment Map gene sets
Note: members projected from human orthologs

Genes (25):
Chrna4, Atp1b3, Chrnb2, Pomc, Scn10a, Cacna2d2, Atp1a1, Atp1b2, Oprm1, Drd1, Htr1a, Slc6a2, Atp1b1, Grin2a, Adra1a, Atp1a3, Pcsk2, Slc6a4, Cacna1a, Scn1b, Atp1a2, Kcnd2, Grin1, Slc6a3, Cacnb1

Identifier: SMP0000392
